Organism: Homo sapiens
Source: Enrichr library Orphanet Augmented 2021
Set type: genes associated with a disease
Resource: http://www.orphadata.org/

Genes (101):
- GSTA1 (glutathione S-transferase alpha 1)
- GAL3ST1 (galactose-3-O-sulfotransferase 1)
- SERPINA4 (serpin family A member 4)
- TOX3 (TOX high mobility group box family member 3)
- CLDN2 (claudin 2)
- TRIM31 (tripartite motif containing 31)
- VIL1 (villin 1)
- KLHDC7A (kelch domain containing 7A)
- LGALS4 (galectin 4)
- NPC1L1 (NPC1 like intracellular cholesterol transporter 1)
- FOXA2 (forkhead box A2)
- LIPH (lipase H)
- CCL15 (C-C motif chemokine ligand 15)
- SLC2A2 (solute carrier family 2 member 2)
- SERPINA6 (serpin family A member 6)
- ELF3 (E74 like ETS transcription factor 3)
- CHDH (choline dehydrogenase)
- ERLN (endoregulin)
- TM4SF4 (transmembrane 4 L six family member 4)
- PIGR (polymeric immunoglobulin receptor)
- RASSF6 (Ras association domain family member 6)
- HNF4G (hepatocyte nuclear factor 4 gamma)
- CLRN3 (clarin 3)
- ISX (intestine specific homeobox)
- SLC3A1 (solute carrier family 3 member 1)
- GPX2 (glutathione peroxidase 2)
- UBD (ubiquitin like modifier D)
- CFTR (CF transmembrane conductance regulator)
- UGT2B7 (UDP glucuronosyltransferase family 2 member B7)
- AMBP (alpha-1-microglobulin/bikunin precursor)
- SLC51B (SLC51 subunit beta)
- A1CF (APOBEC1 complementation factor)
- SPINK1 (serine peptidase inhibitor Kazal type 1)
- GCNT3 (glucosaminyl (N-acetyl) transferase 3, mucin type)
- UGT2B15 (UDP glucuronosyltransferase family 2 member B15)
- CYP2C18 (cytochrome P450 family 2 subfamily C member 18)
- KRT20 (keratin 20)
- MTND4P20 (MT-ND4 pseudogene 20)
- HNF4A (hepatocyte nuclear factor 4 alpha)
- USH1C (USH1 protein network component harmonin)
- HNF1B (HNF1 homeobox B)
- FGB (fibrinogen beta chain)
- DCDC2 (doublecortin domain containing 2)
- HGD (homogentisate 1,2-dioxygenase)
- SLC44A4 (solute carrier family 44 member 4)
- NR0B2 (nuclear receptor subfamily 0 group B member 2)
- HNF1A (HNF1 homeobox A)
- SLC39A5 (solute carrier family 39 member 5)
- ADH6 (alcohol dehydrogenase 6 (class V))
- SLC17A4 (solute carrier family 17 member 4)
- SHH (sonic hedgehog signaling molecule)
- CRB3 (crumbs cell polarity complex component 3)
- APOH (apolipoprotein H)
- FABP1 (fatty acid binding protein 1)
- CDH17 (cadherin 17)
- TINAG (tubulointerstitial nephritis antigen)
- IHH (Indian hedgehog signaling molecule)
- ARSL (arylsulfatase L)
- MARVELD2 (MARVEL domain containing 2)
- TMPRSS2 (transmembrane serine protease 2)
- SLC17A1 (solute carrier family 17 member 1)
- GOLT1A (golgi transport 1A)
- KIF12 (kinesin family member 12)
- EPS8L3 (EPS8 signaling adaptor L3)
- TRIM15 (tripartite motif containing 15)
- BCO1 (beta-carotene oxygenase 1)
- FGA (fibrinogen alpha chain)
- GSTA2 (glutathione S-transferase alpha 2)
- FOXA3 (forkhead box A3)
- GBA3 (glucosylceramidase beta 3 (gene/pseudogene))
- CLDN3 (claudin 3)
- INAVA (innate immunity activator)
- TM4SF5 (transmembrane 4 L six family member 5)
- MUC13 (mucin 13, cell surface associated)
- UGT2A3 (UDP glucuronosyltransferase family 2 member A3)
- MUC3A (mucin 3A, cell surface associated)
- PLA2G12B (phospholipase A2 group XIIB)
- PRODH2 (proline dehydrogenase 2)
- PRR15L (proline rich 15 like)
- BNIP5 (BCL2 interacting protein 5)
- SGK2 (serum/glucocorticoid regulated kinase 2)
- TSPAN8 (tetraspanin 8)
- GJB1 (gap junction protein beta 1)
- TMEM82 (transmembrane protein 82)
- DDC (dopa decarboxylase)
- MOGAT2 (monoacylglycerol O-acyltransferase 2)
- HABP2 (hyaluronan binding protein 2)
- NR1I2 (nuclear receptor subfamily 1 group I member 2)
- LRRC31 (leucine rich repeat containing 31)
- ADH1C (alcohol dehydrogenase 1C (class I), gamma polypeptide)
- PLA1A (phospholipase A1 member A)
- CYP2B6 (cytochrome P450 family 2 subfamily B member 6)
- RNF186 (ring finger protein 186)
- HMGCS2 (3-hydroxy-3-methylglutaryl-CoA synthase 2)
- NR1H4 (nuclear receptor subfamily 1 group H member 4)
- ANKS4B (ankyrin repeat and sterile alpha motif domain containing 4B)
- ALDOB (aldolase, fructose-bisphosphate B)
- MIA2 (MIA SH3 domain ER export factor 2)
- CCDC198 (coiled-coil domain containing 198)
- KNG1 (kininogen 1)
- UGT1A9 (UDP glucuronosyltransferase family 1 member A9)

Set: Renal dysplasia, bilateral ORPHA:93173
